Organism: Homo sapiens
Source: miEAA, HMDD precursor

microRNAs (6):
- hsa-let-7c
- hsa-let-7i
- hsa-mir-146b
- hsa-mir-17
- hsa-mir-320e
- hsa-mir-335

microRNA set: Non-Traumatic Osteonecrosis
